TMEM179B
Homo sapiens, Enrichr library BioPlex 2017

Set type: proteins that physically interact with the named protein or belong to its complex
Resource: http://bioplex.hms.harvard.edu/

Genes (10):
ENTREP1 ENTREP3 GPR21 LRRC8B PTGIR SLC39A8 TM4SF18 TMEM107 TMX1 UPK1A
